cellular response to glucocorticoid stimulus
Canis lupus familiaris, Gene Ontology annotations

Any process that results in a change in state or activity of a cell (in terms of movement, secretion, enzyme production, gene expression, etc.) as a result of a glucocorticoid stimulus. Glucocorticoids are hormonal C21 corticosteroids synthesized from cholesterol with the ability to bind with the cortisol receptor and trigger similar effects. Glucocorticoids act primarily on carbohydrate and protein metabolism, and have anti-inflammatory effects.

Identifier: GO:0071385
Parent terms: is a response to glucocorticoid; is a cellular response to corticosteroid stimulus
Child terms with annotated genes: cellular response to cortisol stimulus (1); cellular response to dexamethasone stimulus (6)
Aspect: biological process
Evidence codes: IBA biological aspect of ancestor; IEA electronic annotation

Genes annotated directly (3):
- SSTR2 (somatostatin receptor 2): involved in, IBA; IEA
- ANXA1 (annexin A1): involved in, IBA; IEA
- SSTR5 (somatostatin receptor 5): involved in, IBA; IEA

Genes annotated directly: involved in, IEA (7):
- FAM107A (family with sequence similarity 107 member A)
- GSK3A (glycogen synthase kinase 3 alpha)
- GSK3B (glycogen synthase kinase 3 beta)
- NR3C1 (nuclear receptor subfamily 3 group C member 1)
- ZFP36 (ZFP36 ring finger protein)
- ZFP36L1 (ZFP36 ring finger protein like 1)
- ZFP36L2 (ZFP36 ring finger protein like 2)

Further genes annotated to more specific terms (6):
- AQP1 (aquaporin 1)
- CASP9 (caspase 9)
- KLF9 (KLF transcription factor 9)
- PCK1 (phosphoenolpyruvate carboxykinase 1)
- PCK2 (phosphoenolpyruvate carboxykinase 2, mitochondrial)
- TFAP4 (transcription factor AP-4)
